Organism: Rattus norvegicus
Source: Gene Ontology annotations
Aspect: biological process
Evidence codes: IBA biological aspect of ancestor; IMP mutant phenotype; ISO sequence orthology; ISS sequence or structural similarity

Genes annotated directly (7):
- Gja3 (gap junction protein, alpha 3): involved in, ISS; ISO
- Gja8 (gap junction protein, alpha 8): involved in, ISS; IBA; ISO
- Gjb2 (gap junction protein, beta 2): involved in, ISS; IBA; ISO
- Gjb4 (gap junction protein, beta 4): involved in, ISS; ISO
- Gjb6 (gap junction protein, beta 6): involved in, IBA; ISO
- Map3k8 (mitogen-activated protein kinase kinase kinase 8): involved in, IMP PMID:24249418
- Mip (major intrinsic protein of lens fiber): acts upstream of positive effect, ISO

GO term: gap junction-mediated intercellular transport
The movement of substances between cells via gap junctions. A gap junction is a fine cytoplasmic channel, found in animal cells, that connects the cytoplasm of one cell to that of an adjacent cell, allowing ions and other molecules to pass freely between the two cells.
Identifier: GO:1990349
Parent terms: is a intercellular transport
